positive regulation of reactive oxygen species metabolic process
Danio rerio, Gene Ontology annotations

Any process that activates or increases the frequency, rate or extent of reactive oxygen species metabolic process.

Identifier: GO:2000379
Synonyms: positive regulation of reactive oxygen species metabolism; positive regulation of ROS metabolic process
Parent terms: is a positive regulation of metabolic process; is a regulation of reactive oxygen species metabolic process
Regulates: positively regulates reactive oxygen species metabolic process
Aspect: biological process
Evidence codes: ISS sequence or structural similarity

Genes annotated directly (1):
- romo1 (reactive oxygen species modulator 1): involved in, ISS
